Organism: Homo sapiens
Source: ChEA3 tissue library, liver
Content: genes co-expressed with the factor in samples of this tissue

Co-expressed genes (300):
CT47A12 DSCR4 OR8A3P ELK2BP RP11-402P6.15 KLHL34 MYO18B SSX2 RP13-16H11.9 RP11-402P6.12 RP11-408E5.4 ZNF402P PHF2P2 AC007064.22 CT45A2 RP11-402P6.9 IGHVII-44-2 COL24A1 MKRN4P USP24P1 RP11-401G5.1 OR52Q1P RBM17P2 RP11-775J23.2 CT47A10
CT47A2 CT47A3 CT47A4 CT47A5 CT47A8 CT47A9 CPLX4 RP11-356C4.6 AC007881.4 TMEM150B PRDX2P3 HSPA8P13 OR14L1 RP11-347H15.5 RP11-1E11.1 DDX53 GRPEL2P1 OR8B9P CT45A8 SLC6A10P GLB1L3 RP11-118N24.2 RP11-184I16.3 EFCAB5 OR7A17
TP53TG3C CDC42P3 TAOK3 GOLGA2P11 TRBV3-2 SYT3 TSPAN16 RPL23AP4 PRIM1 UPF2 ANO7L1 OR56A3 AP000859.4 TIMM9P2 IGHV3-42 HMGB1P9 POTEH CSTA CCDC169 DPPA3P3 CD200R1L OR4N2 SEPTIN7P7 AC115617.2 ZNF716
OR51Q1 SSX2IP LL22NC03-30E12.10 ERICH1 RP11-326C3.4 CYP2F1 TP53TG3E OR8B10P SNRPCP19 RP11-579O24.1 RP11-841C19.1 RP11-231N9.1 PEBP4 PMCHL2 RPL21P71 OR9A1P H1-6 RP11-335M9.1 PDZD9 RP11-1365D11.1 SMIM18 DCAF8L2 CTD-2526L21.3 TSPY13P GCSAML
NKX6-3 CD84 TTC7B CTB-23I7.3 RSBN1L RP11-805L22.2 FAM197Y7 CTD-2299E8.1 FTHL17 CRYBB1 C7orf25 MAGEC3 RP11-802O23.4 NMNAT3 HMGN1P6 H4C10P RP11-466G12.3 BTK CSMD3 BUD13P1 C16orf82 TTC34 ADGB RPL39P38 CIBAR2
TEX35 RP11-267J23.4 XK GDF5-AS1 TRBV7-3 RP11-655G22.2 RP11-4M23.4 H3P36 BSND RP1-152L7.9 CHRNG RP11-467M13.3 RP11-344N17.3 CYP2AB1P NPL OR8G5 NAP1L4P3 RP11-712L6.8 ACSBG1 RP11-465I4.3 TMEFF2 HTR3B FRG2JP TGIF2LX Z83313.1
PRDM7 LANCL3 CT47A11 C8orf34 BAGE5 H2BC16P KIAA1586 YIF1B TMC2 SUCLG2P4 OR2W3 OR8D2 BPIFB3 ACTBP8 HBBP1 RP11-552J9.11 HTN3 C2orf68 U82695.5 CHRM5 OR56A4 PPP4R3C AC019206.1 CTB-187L3.1 MPP1
MSX2P1 XRRA1 PCDH15 GLRX3P2 CFAP107 RGR LRRCC1 RP11-2J18.1 CLHC1 BEST3 ZNF728 RPL10L HMGB1 RP11-758B24.1 OR51I2 TPM4P1 MTND2P20 OR52M2P TP53TG3GP TGIF2LY TMA16P2 PDCD6IPP2 TRBV25-1 CYP46A1 AC004899.3
AC109631.1 VN1R40P OR2R1P AC078899.1 AF277315.13 RPS15AP10 THUMPD1 LHFPL5 TMSB4Y IQCF3 KCNJ6 C12orf76 BBIP1 PROKR1 GFI1B CLEC12A RP11-253I19.4 FLJ42102 COQ10BP2 CTCFL MTND1P9 NDUFAF3 TMSB4XP2 CEP162 ENPP7P8
PRAMEF11 CFAP210 CTD-2134P3.2 AB019438.66 PRKCB RP11-122L4.2 OR2T32P VN1R87P RP11-484L7.1 F2RL3 PRKAR2B CCDC18 AC064850.4 CXorf49 CXorf49B USP8 LRRC10 MCMDC2 CYCSP4 HERC2P10 OR8B1P RP11-23F23.3 RP11-204C16.4 RP11-147L13.7 DAMA-236L13.19
MTHFD2L ZNF695 VAMP7 RP11-460G11.2 KRT26 RP11-883G10.1 RP11-122G18.9 OR8B3 SFTPC RP11-169L17.3 CTAG1B DMRTB1 GRM6 EIF1P3 CTB-88F18.2 PPP5D1P CA5AP1 OR52E5 RP3-399J4.1 CTD-2587H24.4 TRAPPC3L TRBV5-5 RP11-797H7.1 AC097711.1 BNIP3P40
SPC24 SH3TC2 POLE2 HNRNPA1P40 RP11-673C5.1 CCDC7 NME9 RP11-749H20.3 OR7E41P TRBV28 SLC25A39P2 HSFX2 CTD-2269E23.3 RP11-404O13.4 CYP2F2P RP4-576H24.2 RP11-211A18.2 RP11-323K10.1 RP1-34B20.19 RP11-294C11.3 H2BC9 FFAR3 CCNA2 SERTAD4BP GAB3

Transcription factor: PRDM9 (PR/SET domain 9)
